# A204

Organism: Homo sapiens
Source: Harmonizome dataset COSMIC Cell Line Gene Mutation Profiles
Set type: cell line
Association: gene-cell line associations by mutation of gene in cell line
Measurement: gene mutation by data aggregation

Genes (221):
A2M, ABCG2, ACLY, ADGRL3, AFG2A, AGA, ANKRD17, ANOS1, APOH, AQP7, ARHGAP40, ARMC1, ATN1, ATP2A3, BCL2L14, BLZF1, BTBD7, CALHM2, CAPN14, CAST, CCDC152, CCDC88C, CCNA1, CCT8, CDC42EP3,
CHL1, CHORDC1, CHRNE, CIITA, CNGB1, COMMD7, COPZ2, CTSB, DAOA, DDX11, DDX25, DGKG, DLGAP4, DLX4, DNAH11, DNAJC27, DNMBP, DOCK2, DOCK8, DRC1, DSP, DUOX2, EFS, ENPEP, EPAS1,
F5, FAM131C, FAM180A, FAM182A, FBXO30, FBXO36, FCGR3A, FGD3, FIG4, FLT4, FOXJ2, FREM1, GLB1L, GOLGA5, GOLGA8IP, GOLGB1, GPHN, GPR162, GSG1L, H2BC17, HHAT, HIP1, HLA-C, HOMER1, HTT,
INTS1, IQCE, ITPR1, JAKMIP2, KANSL1, KBTBD12, KCNA5, KCNC4, KCNJ8, KCNK10, KIAA1549, KIRREL2, KLF3, KLHL7, KMT2E, KNTC1, KRABD3, KRT24, LAMB4, LANCL2, LCMT1, MACF1, MAGEC2, MAPK7, MATN2,
MDH1, MED25, MMP12, MRGPRX3, MRPL35, MUC17, MUC2, MUC4, MUC5AC, MUC5B, MUC6, MYO10, MYO5C, MYOZ1, NAP1L3, NCAPG2, NCDN, NDST1, NELFB, NES, NF1, NFAT5, NPHS1, NSD3, NTRK3,
NUP155, NUP188, NUP210L, NXPH1, OSBPL2, OTOP3, PCDHB16, PCDHGB3, PCSK6, PDE4DIP, PDZRN3, PIAS2, PIK3R3, PIWIL3, PLXDC2, PLXNB3, POM121, PPIL2, PPP2R1B, PREPL, PRPF40B, PRR11, PTPRZ1, QPCT, RAPGEFL1,
RASGRF1, RNF213, RNF222, RPL29P12, RREB1, RTKN, RXRG, SAMD3, SCCPDH, SCN4A, SCTR, SEC24D, SERAC1, SERPINA3, SETX, SLC10A1, SLC2A10, SLC35G5, SLC37A4, SLC3A1, SLC43A1, SLC9A5, SMARCB1, SMCR8, SPATA16,
STAM2, STK38L, STUB1, SYNM, SYTL3, TAS2R20, TGFB3, TMEM17, TMEM38B, TNFRSF10B, TNN, TOP3A, TPO, TPSB2, TRAF3IP3, TRIML2, TRMT10C, TRPC7, TRPM6, TRRAP, TSC2, TTN, TUBB8, UBE2E3, UBR5,
UCKL1, UNC13B, UPF1, UVSSA, VMA12, VWA8, WDR81, WIF1, XIAP, YWHAE, YY1AP1, ZBTB17, ZC3H4, ZFPM2, ZNF132, ZNF25, ZNF33A, ZNF414, ZNF717, ZNF845, ZZEF1
